Organism: Mus musculus
Source: Enrichr library Allen Brain Atlas
Set type: genes expressed above or below the brain average in a brain structure
Resource: http://www.brain-map.org/

Up-regulated or higher (301):
Actr8 Adgrf1 Adrb1 Agbl3 Prg3 Aimp1 Aipl1 Ankrd17 Aqp8 Arhgap25 Arhgap32 Arid3b Arl14 Armc8 Asb12 Asb7 Asf1a Atl1 Atxn1 Azin1 B3galt2 Bak1 Bbs1 Bmp3 Brd1
Btrc C14ORF180 C14ORF80 C16ORF78 C17ORF74 C19ORF57 C19ORF68 C1qtnf6 C4ORF17 C8ORF58 Camk1 Ccl1 Ccn2 Ccnyl1 Cdh10 Cdh11 Cdipt Cdk13 Cdk2 Cdkn1a Cep170 Cep68 Cercam Chac1 Chic2
Chrna2 Chsy3 Cldnd1 Clec4a2 Cnrip1 Col12a1 Cort Cox15 Cox19 Cpsf1 Crabp1 Creg2 Crkl Cst6 Cxadr Cxcl12 Dcun1d5 Dedd Dennd1a Dicer1 Dip2b Dkk3 Dkk4 Dnmt1 Dntt
Doc2a Dpys Dusp3 Dusp6 Dyrk1a Entpd8 Epcam Ephb6 Ets2 Evi5 Fam117b Far1 Fbln2 Figla Foxj2 Frmpd4 Fubp3 Fxyd5 Fzd6 Gabrr2 Gadd45g Gadl1 Gan Gata1 Gdf5
Gins1 Gmpr Gnai1 Gng12 Gng4 Golga4 Golm2 Gpr65 Gprc5a Grik3 Grk3 Grm3 Gtf2h3 Gtpbp4 Herc4 Hip1r Hivep1 Hrh1 Igsf21 Il11ra1 Imp4 Ipo5 Kcnb2 Kctd20 Kdm5a
Klhl10 Klhl21 Lama4 Lgals12 Lipt1 LOC102288414 Ly9 Magohb Man2b2 Map3k10 Mbd3l1 Mbd5 Mbip Med11 Mefv Morn1 Morn4 Mpzl3 Mtmr6 Mtx2 Myl4 Myot Nags Nasp Ncapg2
Ncoa5 Ncor1 Ndst3 Ndufc2 Nedd1 Nedd9 Neil2 Neo1 Nhlrc3 Nhp2 Nipal3 Nlgn1 Nt5dc1 Ntpcr Nudt16 Nup210l Nup98 Or10a2 Ormdl1 Pak1ip1 Palm3 Pamr1 Papss1 Pcdha11 Pcsk5
Pemt Pex26 Pfdn4 Phf13 Pik3ip1 Pik3r1 Pla2g4c Plpp7 Ccn3 Pnma5 Pnrc1 Pot1a Ppid Ppme1 Ppp2r2c Prdm1 Prdm6 Prickle1 Prom1 Prss45 Psd3 Psmb6 Psmc2 Psmd1 Ptgs1
Pthlh Ptp4a3 Pum1 Rab22a Rai14 Rasal1 Rbm18 Rbm6 Reg4 Rer1 Rgs11 Sag Robo1 Rpl7l1 Rprd1a S100a6 S1pr3 SAA2-SAA4 Satb2 Sdk2 Sec61a2 Sec61b Sephs1 Sla Serpina12
Setdb1 Sft2d1 Sgms1 Sgtb Six5 Slc13a2 Slc15a4 Slc1a2 Slc25a47 Slc26a3 Slc2a3 Slc35f5 Slc3a2 Slc49a4 Slc5a8 SLCO1A2 Smndc1 Smpd1 Snw1 Spaca4 Sstr4 St6gal2 Styxl2 Surf4 Svop
Syf2 Syngr1 Syt17 Tarbp2 TAS2R10 Tbc1d14 Tbc1d24 Tbk1 Tbpl1 Tbx2 Tcf3 Tdrd6 Tfpi2 Tfr2 Thra Tjap1 Tle4 Tmed1 Tmem121 Tmem175 Tmem240 Tmem40 Tmem54 Tmem63c Tmem64
Tmprss15 Tnnc1 Tollip Tox Tra2b Trak2 Trim21 Trmt1 Trpm1 Tshr Tspan14 Tulp3 Ube2e1 Ube2k Ulk3 Usp37 Utp15 Vgll2 Wipi2 Wnt10a Wwox Yy1 Zfp786 Zfr Zmynd15
ZNF839

Down-regulated or lower (300):
C8b Gbp6 Zbbx Scx Eef2kmt Ccdc127 Ampd2 Pfas Spz1 Sec16b Dnaaf19 Zcwpw2 Atp13a4 C12ORF66 Gpam Clca1 Igfals C1ql2 Znhit6 Gfi1b Lat Zfp609 Smo Izumo3 Krt27
Ube2i Bmp6 Tekt4 Rabep2 Rhbdf2 Rab43 Foxd3 Dlx5 Lias Wrn Dach1 Gphn Acyp2 Adpgk Pgr Rhoc Cfi Tie1 C1ORF194 LOC100129924 Stard9 Erbb2 Itpkb Jpt2 Snx31
Agmat Slc34a2 Pklr Prrx1 Oxnad1 Slc27a2 Slc22a5 Birc7 Gbp4 KIAA1751 Tmt1b Syt8 Smpdl3b Pla2g7 Ttll3 C8ORF4 Nxt2 Ccdc137 Pno1 Ifng Nr2e3 Galr1 Gucy2f Bmp15 Lama1
Ddx60 Cox18 Slc6a9 Adgre5 Spag6 Arhgap30 Rtp4 Slco4a1 Zfp521 Tgif1 Kank2 Slc16a6 Efemp2 Nfkbib Ube2r2 Nup43 Mcc Lrrc32 Adipor2 Med6 Pakap Ldoc1 Csnk1g3 Lrguk UGT2B28
Glp1r C14ORF37 Icam4 Epha1 C6ORF211 Krt31 Hes7 Dcdc5 Hgsnat Ciao1 Mtus1 Impg1 Commd5 Cep350 Otx2 Snrnp25 Map3k6 Pdc Tssk3 Ephb4 Or13d1 Angptl1 Prss58 Hmg20b Nudt12
Dram2 Rwdd4a Cpb1 Rnf115 ZNF566 Hnf1b Eif4ebp2 Eci2 Slc29a1 Nfkbie Apeh Rbpms2 Cox6b2 Ppp1r3a Sdr42e1 Ankrd55 Ifnk C5ORF28 UGT1A3 Rcan3 Reep4 Antxr1 Ehd2 C1ORF35 Stard10
Marchf2 Mcat Cytl1 Slc43a1 Il6st Zdhhc20 Csad Ankrd29 Nid2 Fntb Cited1 Ccdc54 Fbn1 Mrps35 Cubn Slc2a5 Igf2bp3 Elovl5 Efcab9 Map3k15 Dpf2 Taf13 TAS2R60 N4bp2 Emilin2
Zfp92 Slc4a2 Lamb2 Slc29a4 Timm8a1 Orc3 Gpld1 Cmtm7 Ltbp3 Sdsl Elovl2 Il33 Ttc34 Limk1 Rgs1 Afp Pirb Fsd2 Fzd9 Prelp Lax1 Tbrg4 Rhcg Dpy19l4 Btd
Dtx3l Cfap57 Mlxipl Fbxo5 Trim29 C2cd2 Or4m1 Dbx1 Nuak2 Tbc1d2b Ccdc63 Frrs1 Isoc1 Ctsc Rnaseh2c Dennd1b Klhl1 Susd3 Greb1 Nxn Ppox Rspo4 Ido1 CCDC169-SOHLH2 Ube2f
Abhd3 Wnt1 Macrod1 Washc4 Gbp7 Trim28 Fshb Mepe As3mt Calml4 Elovl1 Gckr Grhpr Cyp26b1 Htra2 Megf11 Cog8 Scn9a Rabl2 Pomc Fam89b Erich6b Sigmar1 Guca1b C17ORF50
Raf1 Kmt5c Prlr ZNF35 Slc16a14 Ephx3 Card9 Arhgap9 Samd4 Spag4 Aebp1 Stat1 Pgm3 Tex101 Sirt3 Heca Tat Gpr18 Marchf8 Ak8 Dmc1 Tmem120b Plscr5 Crot Cachd1
Grin2d Pnpla7 Ripply2 Lpp Thg1l Cysltr1 Adgrg3 Rhod Tarm1 Asgr1 Slc7a13 Slc4a4 Gfra4 Zfp512 LOC100130301 C9ORF89 Cdh22 Taf4b Neu2 Slc16a4 Timm17b Exosc3 Gcgr Cdkn2d Gpc5

Gene set: Infralimbic area, layer 5
